Organism: Rattus norvegicus
Source: Rat Genome Database disease ontology annotations
Evidence codes: ISO sequence orthology

Genes annotated directly (1):
- Trpm3 (transient receptor potential cation channel, subfamily M, member 3): ISO from OMIM; ISO from ClinVar PMID:25741868

Disease: cataract 50 with or without glaucoma
A cataract characterized by pediatric or early-onset cataract, with more than half of affected individuals exhibiting high-tension glaucoma and that has material basis in heterozygous mutation in the TRPM3 gene on chromosome 9q21.12-q21.13.
Identifier: DOID:0061367
Synonyms: CTRCT50
Parent terms: is a autosomal dominant disease; is a glaucoma; is a cataract
